Gene set: WP_FOLLICLE_STIMULATING_HORMONE_FSH_SIGNALING
Species: Homo sapiens
Database: MSigDB 2026.2.Hs, WikiPathways
Description: Follicle stimulating hormone FSH signaling
Exact source: WP2035

Members (24):
AKT1 APPL1 CGA CREB1 EIF4EBP1 FOXO1 FSHB FSHR GRK6 H3-4 MAPK1 MAPK14 MAPK3 MTOR PRKACA PRKCA RAF1 RHEB RPS6 RPS6KB1 RPS6KB2 SGK1 SRC TSC2
